Organism: Bos taurus
Source: Gene Ontology annotations
Aspect: molecular function
Evidence codes: IBA biological aspect of ancestor; IDA direct assay; IEA electronic annotation; ISA sequence alignment; ISS sequence or structural similarity

Genes annotated directly (6):
- KCNA4: enables, IDA PMID:1505668; IEA; ISS
- KCNH1: enables, IDA PMID:9524140; IEA
- KCNMA1: enables, IDA PMID:16341213; ISA PMID:8973172
- KCNQ3: enables, IEA; ISS; IBA
- LRRC38 (leucine rich repeat containing 38): enables, IBA
- LRRC55 (leucine rich repeat containing 55): enables, IBA; IEA

Genes annotated directly: enables, IEA (47):
- KCNC2
- KCNH4
- KCNC4
- HCN2
- KCNAB1
- KCNA10
- KCNE1
- KCNF1
- KCND1
- KCNAB2
- KCNB1
- KCNG1
- KCNQ2
- KCNG3
- KCNS3
- KCNV1
- TMEM43 (transmembrane protein 43)
- KCNG2
- KCNE5
- KCNH2
- KCNAB3
- KCNH7
- KCNB2
- KCNA2
- KCNK9
- KCNE3
- KCNE2
- KCNA5
- KCNQ1
- KCNE4
- KCND3
- KCNG4
- KCNA1
- KCNS1
- KCNV2
- CNGA4 (cyclic nucleotide gated channel subunit alpha 4)
- LRRC26 (leucine rich repeat containing 26)
- KCND2
- KCNS2
- KCNC3
- KCNA6
- KCNH6
- KCNA3
- SNAP25 (synaptosome associated protein 25)
- KCNA7
- PKD2 (polycystin 2, transient receptor potential cation channel)
- KCNC1

Genes annotated directly: enables, IEA; IBA (8):
HCN1 HCN3 HCN4 KCNH3 KCNH5 KCNH8 KCNQ4 KCNQ5

Further genes annotated to more specific terms (27):
KCNK4 KCNK12 KCNJ1 KCNJ16 KCNK16 KCNJ10 KCNN3 KCNJ6 KCNJ4 KCNJ14 KCNJ9 KCNJ3 SCN2B KCNJ11 KCNJ13 KCNJ5 KCNK3 KCNK10 KCNJ2 KCNK7 KCNK18 KCNK5 KCNT2 KCNJ8 KCNK13
KCNJ12 KCNJ15

GO term: voltage-gated potassium channel activity
Enables the transmembrane transfer of a potassium ion by a voltage-gated channel. A voltage-gated channel is a channel whose open state is dependent on the voltage across the membrane in which it is embedded.
Identifier: GO:0005249
Synonyms: voltage gated potassium channel activity; voltage-dependent potassium channel activity; voltage-gated potassium ion channel activity; voltage-sensitive potassium channel
Parent terms: is a potassium channel activity; is a voltage-gated monoatomic cation channel activity
Child terms with annotated genes: inward rectifier potassium channel activity (19); delayed rectifier potassium channel activity (15); open rectifier potassium channel activity (1); outward rectifier potassium channel activity (16); voltage-gated potassium channel activity involved in cardiac muscle cell action potential repolarization (6); voltage-gated potassium channel activity involved in SA node cell action potential depolarization (1)
